autosomal recessive spinocerebellar ataxia 29
Mus musculus, Alliance of Genome Resources disease annotations

An autosomal recessive cerebellar ataxia characterized by delayed motor development in early infancy followed by difficulty walking due to an ataxic gait or inability to walk, hypotonia, and variably impaired intellectual development that has material basis in homozygous or compound heterozygous mutation in the VPS41 gene on chromosome 7p14.

Identifier: DOID:0070410
Synonyms: Barakat-van Ham-Kaya syndrome; BAVAHAKA; NEDHCA; neurodevelopmental disorder with hypotonia and cerebellar ataxia; SCAR29
Parent terms: is a autosomal recessive cerebellar ataxia
Evidence codes: IEA electronic annotation

Associated genes (1):
- Vps41 (VPS41 HOPS complex subunit): implicated via orthology, IEA based on VPS41 (Hsa)
